GO term: Golgi vesicle budding
Species: Gallus gallus
Database: Gene Ontology annotations
Description: The evagination of the Golgi membrane, resulting in formation of a vesicle.
Identifier: GO:0048194
Synonyms: Golgi-derived vesicle budding
Parent terms: is a vesicle budding from membrane; part of Golgi vesicle transport
Child terms with annotated genes: Golgi transport vesicle coating (2)
Aspect: biological process
Evidence codes: IBA biological aspect of ancestor

Genes annotated directly (2):
- GOLPH3 (golgi phosphoprotein 3): involved in, IBA
- GOLPH3L (golgi phosphoprotein 3 like): involved in, IBA

Further genes annotated to more specific terms (2):
- ARFGAP2 (ADP ribosylation factor GTPase activating protein 2)
- GBF1 (golgi brefeldin A resistant guanine nucleotide exchange factor 1)
